Organism: Rattus norvegicus
Source: Gene Ontology annotations
Aspect: biological process
Evidence codes: ISS sequence or structural similarity

Genes annotated directly (1):
- Srcin1 (SRC kinase signaling inhibitor 1): involved in, ISS

Further genes annotated to more specific terms (2):
- Zgpat (zinc finger CCCH-type and G-patch domain containing)
- Errfi1 (ERBB receptor feedback inhibitor 1)

GO term: negative regulation of protein tyrosine kinase activity
Any process that decreases the rate, frequency, or extent of protein tyrosine kinase activity.
Identifier: GO:0061099
Parent terms: is a negative regulation of protein kinase activity; is a negative regulation of peptidyl-tyrosine phosphorylation; is a regulation of protein tyrosine kinase activity
Child terms with annotated genes: negative regulation of epidermal growth factor-activated receptor activity (2)
